Louping ill virus nonstructural protein NS1
Homo sapiens, Enrichr library Virus-Host PPI P-HIPSTer 2020

Set type: human proteins that interact, or are predicted to interact, with a virus or viral protein
Resource: http://phipster.org/

Genes (9):
RB1, SFN, STAT3, YWHAB, YWHAE, YWHAG, YWHAH, YWHAQ, YWHAZ
